# T-Lymphocyte Deficiency

Organism: Homo sapiens
Source: Harmonizome dataset DisGeNET Gene-Disease Associations
Set type: disease
Association: gene-disease associations curated from genetic association studies
Measurement: genetic association by data aggregation from genome-wide association and other genetic association studies

Genes (24):
- IL2RG (interleukin 2 receptor subunit gamma)
- STIM1 (stromal interaction molecule 1)
- IL22 (interleukin 22)
- STAT1 (signal transducer and activator of transcription 1)
- CCL27 (C-C motif chemokine ligand 27)
- IL33 (interleukin 33)
- IL9 (interleukin 9)
- ITGB2 (integrin subunit beta 2)
- ITGAL (integrin subunit alpha L)
- ITIH4 (inter-alpha-trypsin inhibitor heavy chain 4)
- IFNG (interferon gamma)
- EBI3 (Epstein-Barr virus induced 3)
- TBX1 (T-box transcription factor 1)
- IL18R1 (interleukin 18 receptor 1)
- ZAP70 (zeta chain of T cell receptor associated protein kinase 70)
- RAG1 (recombination activating 1)
- FOXP3 (forkhead box P3)
- IL15RA (interleukin 15 receptor subunit alpha)
- DGCR2 (DiGeorge syndrome critical region gene 2)
- CD28 (CD28 molecule)
- DCLRE1C (DNA cross-link repair 1C)
- PNP (purine nucleoside phosphorylase)
- HSPA4 (heat shock protein family A (Hsp70) member 4)
- RHOH (ras homolog family member H)

Link: https://www.disgenet.org/browser/0/1/0/C1744558
